microRNA set: COPII-coated vesicle budding (GO:0090114)
Species: Homo sapiens
Database: miEAA, GO Annotations indirect mature

microRNAs (43):
hsa-miR-101-3p, hsa-miR-122b-5p, hsa-miR-126-5p, hsa-miR-1276, hsa-miR-129-5p, hsa-miR-138-1-3p, hsa-miR-142-3p, hsa-miR-22-3p, hsa-miR-30a-5p, hsa-miR-30b-5p, hsa-miR-30c-5p, hsa-miR-30d-5p, hsa-miR-30e-5p, hsa-miR-329-3p, hsa-miR-331-3p, hsa-miR-339-5p, hsa-miR-342-3p, hsa-miR-362-3p, hsa-miR-3680-5p, hsa-miR-377-3p, hsa-miR-3941, hsa-miR-421, hsa-miR-4424, hsa-miR-4639-3p, hsa-miR-4795-3p,
hsa-miR-4797-5p, hsa-miR-484, hsa-miR-505-3p, hsa-miR-518f-3p, hsa-miR-551b-5p, hsa-miR-5571-5p, hsa-miR-603, hsa-miR-648, hsa-miR-652-3p, hsa-miR-6750-3p, hsa-miR-6794-3p, hsa-miR-6817-3p, hsa-miR-6873-3p, hsa-miR-7110-3p, hsa-miR-7850-5p, hsa-miR-8485, hsa-miR-877-3p, hsa-miR-99a-5p
